Organism: Homo sapiens
Source: Rat Genome Database disease ontology annotations
Evidence codes: IAGP association of genotype and phenotype

Genes annotated directly (2):
- LMBR1 (limb development membrane protein 1): IAGP from ClinVar; IAGP from OMIM; IAGP from ClinVar PMID:25741868
- SHH (sonic hedgehog signaling molecule): IAGP PMID:18417549

Disease: Patterson Stevenson Syndrome
Identifier: DOID:9003769
Synonyms: Patterson Stevenson Fontaine syndrome; polydactyly of triphalangeal thumb; Split-foot deformity with ectrodactyly and mandibulofacial dysostosis; Split-Foot Deformity With Mandibulofacial Dysostosis; TPT and PSD syndrome; TPTPS
Parent terms: is a preaxial polydactyly II; is a syndrome; is a Mandibulofacial Dysostosis
